Organism: Xenopus laevis
Source: Gene Ontology annotations
Aspect: molecular function
Evidence codes: IEA electronic annotation

Genes annotated directly (2):
- aldh7a1.L: enables, IEA
- aldh7a1.S: enables, IEA

GO term: betaine-aldehyde dehydrogenase (NAD+) activity
Catalysis of the reaction: betaine aldehyde + NAD+ + H2O = betaine + NADH + H+.
Identifier: GO:0008802
Parent terms: is a aldehyde dehydrogenase (NAD+) activity
